inflammatory disease
Homo sapiens, GenCC gene-disease validity submissions

Identifier: MONDO:0021166

Shown not to apply (1):
- UBA1 (ubiquitin like modifier activating enzyme 1): no known disease relationship (unknown, Ambry Genetics)
